Organism: Gallus gallus
Source: Gene Ontology annotations
Aspect: cellular component
Evidence codes: IDA direct assay; IEA electronic annotation

Genes annotated directly (3):
- AGRN (agrin): located in, IDA PMID:8522611
- FN1 (fibronectin 1): located in, IDA (part of ectoderm; part of endoderm) PMID:3553211
- ACVR2B (activin A receptor type 2B): located in, IDA (part of scala media; part of auditory hair cell; part of scala media; part of auditory epithelial supporting cell) PMID:20071511

Genes annotated directly: located in, IEA (11):
- ITGA6 (integrin subunit alpha 6)
- ITGA2 (integrin subunit alpha 2)
- CLRN1 (clarin 1)
- MPP4 (membrane palmitoylated protein 4)
- SLC4A11 (solute carrier family 4 member 11)
- SLC11A2 (solute carrier family 11 member 2)
- KCNQ1 (potassium voltage-gated channel subfamily Q member 1)
- PRCP (prolylcarboxypeptidase)
- ITGA1 (integrin subunit alpha 1)
- GKN2 (gastrokine 2)
- FAP (fibroblast activation protein alpha)

Further genes annotated to more specific terms (166):
A0A8V0ZSH6, ABCC1, ABCC10, ABCC3, ABCC4, ABCC5, ABCC6, ADCY8, AJAP1, ALPK2, ANK2, ANK3, ANXA1, AQP1, AQP10, AQP2, AQP3, AQP4, AQP5, AQP7, AQP8, ATP1A1, ATP1B1, ATP2C2, ATP7A,
ATP7B, B4GALT1, BEST1, BSG, BSND, CADM1, CALHM1, CALHM3, CASK, CD44, CD81, CDH17, CDH2, CFTR, CHRM3, CLASP2, CLCN2, CLDN19, CNNM2, CNNM4, CTNNB1, DIO1, DLG1, DSP, DSTYK,
EGFR, EPCAM, ERBB2, ERBB3, ERBB4, ERBIN, HEPH, IDE, ITGA3, KCNJ16, KCNJ4, LDLRAP1, LEPR, LIFR, LIN7C, LOC416086, LOC427973, LRP1, LRRC7, MARVELD2, MLC1, MSN, MTTPL, MYO1A, MYO1C,
NEDD9, NLRC3, NOD1, ORAI1, OSCP1, OSMR, OTOF, PALM, PDPN, PDZD11, PHLDB1, PHLDB2, PKD1, PLPP3, PTPRQ, RAB17, RHBG, RHCG, SCRIB, SCTR, SLC10A1, SLC12A2, SLC16A10, SLC16A12, SLC16A2,
SLC16A3, SLC16A5, SLC16A6, SLC16A7, SLC16A8, SLC17A5, SLC19A1, SLC22A1, SLC22A2, SLC22A3, SLC22A4, SLC22A5, SLC22A7, SLC23A1, SLC26A11, SLC26A5, SLC26A6, SLC26A7, SLC29A1, SLC29A4, SLC2A1, SLC2A9, SLC30A1, SLC31A1, SLC35G1,
SLC38A1, SLC39A5, SLC39A8, SLC40A1, SLC41A1, SLC43A2, SLC43A3, SLC46A1, SLC4A1, SLC4A10, SLC4A2, SLC4A4, SLC4A5, SLC4A7, SLC4A8, SLC4A9, SLC51A, SLC5A3, SLC6A13, SLC6A6, SLC6A9, SLC7A1, SLCO1A2, SLCO1B1, SLCO1B3,
SLCO1C1, SLCO2A1, SLCO2B1, SLCO3A1, SLCO4A1, SLCO4C1, SLCO5A1, STK39, TEK, TFRC, TGFA, TRPC4, TSHR, TSTD1, VANGL2, VSIG1

GO term: basal part of cell
The region of a cell situated near the base. For example, in a polarized epithelial cell, the basal surface rests on the basal lamina that separates the epithelium from other tissue.
Identifier: GO:0045178
Parent terms: is a cellular anatomical structure
Child terms with annotated genes: basal plasma membrane (166); basal cortex (3); basolateral part of cell (2)
